histone acetyltransferase complex (GO:0000123)
Caenorhabditis elegans, WormEnrichr library Coexpression Predicted GO Cellular Component 2018

Set type: genes predicted for the term from their co-expression with genes already linked to it

Genes (25):
scc-1, lin-54, hcp-6, pig-1, lex-1, dscc-1, mes-4, eelo-1, mlh-1, efl-1, zen-4, npp-10, fcd-2, smc-3, cyk-4, ubr-5, plk-1, ani-1, icp-1, ced-9, isw-1, pole-1, hsr-9, tim-1, mcm-4
